Organism: Homo sapiens
Source: Enrichr library DisGeNET
Set type: genes associated with a disease
Resource: https://www.disgenet.org

Genes (29):
- AHR (aryl hydrocarbon receptor)
- APEX1 (apurinic/apyrimidinic endodeoxyribonuclease 1)
- ARID1A (AT-rich interaction domain 1A)
- AXIN2 (axin 2)
- CCAT1 (colon cancer associated transcript 1)
- CLOCK (clock circadian regulator)
- DNMT3B (DNA methyltransferase 3 beta)
- EGFR (epidermal growth factor receptor)
- ETV6 (ETS variant transcription factor 6)
- HAS1 (hyaluronan synthase 1)
- HNRNPA1 (heterogeneous nuclear ribonucleoprotein A1)
- ICMT (isoprenylcysteine carboxyl methyltransferase)
- KRAS (KRas proto-oncogene, GTPase)
- KRT72 (keratin 72)
- MEG3 (maternally expressed 3)
- MIR155 (microRNA 155)
- MIR196B (microRNA 196b)
- MIRLET7C (microRNA let-7c)
- PER2 (period circadian regulator 2)
- PIK3CA (phosphatidylinositol-4,5-bisphosphate 3-kinase catalytic subunit alpha)
- PIK3CB (phosphatidylinositol-4,5-bisphosphate 3-kinase catalytic subunit beta)
- PIK3CD (phosphatidylinositol-4,5-bisphosphate 3-kinase catalytic subunit delta)
- PIK3CG (phosphatidylinositol-4,5-bisphosphate 3-kinase catalytic subunit gamma)
- ROR2 (ROR family WNT receptor 2)
- STAT3 (signal transducer and activator of transcription 3)
- TERT (telomerase reverse transcriptase)
- TP53 (tumor protein p53)
- TPT1 (tumor protein, translationally-controlled 1)
- TUBB3 (tubulin beta 3 class III)

Gene list: Malignant transformation
